# abnormal CD4-positive T cell differentiation

Organism: Mus musculus
Source: Mouse Genome Informatics, Mammalian Phenotype annotations of single-gene genotypes

atypical production of or inability to produce the subset of T lymphocytes that carry the CD4 marker, recognize intravesicular peptides bound to MHC class-II molecules, and turn on antibody production

Genes whose perturbation gives this phenotype (40):
- Jak3 (Janus kinase 3): Jak3<M7Btlr>/Jak3<M7Btlr>
- Rasgrp1 (RAS guanyl releasing protein 1): Rasgrp1<tm1.1Wz>/Rasgrp1<tm1.1Wz> PMID:22719950
- Nfkb2 (nuclear factor of kappa light polypeptide gene enhancer in B cells 2, p49/p100): Nfkb2<m3Btlr>/Nfkb2<m3Btlr>
- Stat4 (signal transducer and activator of transcription 4): Stat4<tm1Gru>/Stat4<tm1Gru> PMID:19119024
- Lmbr1l (limb region 1 like): Lmbr1l<m1Btlr>/Lmbr1l<m1Btlr> PMID:31073040
- Bhlhe40 (basic helix-loop-helix family, member e40): Bhlhe40<tm1Tan>/Bhlhe40<tm1Tan> PMID:11668339
- Il27 (interleukin 27): Il27<tm1Cua>/Il27<tm1Cua> PMID:19380822
- Sash3 (SAM and SH3 domain containing 3): Sash3<tm1Hlz>/Sash3<tm1Hlz> PMID:16227612
- Atm (ataxia telangiectasia mutated): Atm<m6Btlr>/Atm<m6Btlr>
- Cish (cytokine inducible SH2-containing protein): Cish<tm1.2Cdon>/Cish<tm1.2Cdon> PMID:23727894
- Zbtb7b (zinc finger and BTB domain containing 7B): Zbtb7b<hd>/Zbtb7b<hd> PMID:9653162
- Il21r (interleukin 21 receptor): Il21r<tm1Wjl>/Il21r<tm1Wjl> PMID:18779574; Il21r<tm1Day>/Il21r<tm1Day> PMID:17581588
- Clec4n (C-type lectin domain family 4, member n): Clec4n<tm1Yiw>/Clec4n<tm1Yiw> PMID:20493731
- Elf4 (E74 like ETS transcription factor 4): Elf4<em1Hdu>/Elf4<em1Hdu> PMID:35266071
- Batf (basic leucine zipper transcription factor, ATF-like): Batf<tm1.1Kmm>/Batf<tm1.1Kmm> PMID:19578362
- Cd83 (CD83 antigen): Cd83<tm1Tft>/Cd83<tm1Tft> PMID:11955430; Cd83<lcd4>/Cd83<lcd4> PMID:15322158
- Rftn1 (raftlin lipid raft linker 1): Rftn1<tm1Ayos>/Rftn1<tm1Ayos> PMID:19414744
- Dock2 (dedicator of cyto-kinesis 2): Dock2<m3Btlr>/Dock2<m3Btlr>; Dock2<m4Btlr>/Dock2<m4Btlr>; Dock2<m5Btlr>/Dock2<m5Btlr>; 2 more
- Dock8 (dedicator of cytokinesis 8): Dock8<m4Btlr>/Dock8<m4Btlr>
- Ciita (class II transactivator): Ciita<m1Btlr>/Ciita<m1Btlr>
- Vav1 (vav guanine nucleotide exchange factor 1): Vav1<tm2Bbd>/Vav1<tm2Bbd> PMID:19009524; Vav1<M4Btlr>/Vav1<M4Btlr>
- Tbx21 (T-box 21): Tbx21<tm1Glm>/Tbx21<tm1Glm> PMID:19119024
- Ctsl (cathepsin L): Ctsl<m1Btlr>/Ctsl<m1Btlr>
- Il23r (interleukin 23 receptor): Il23r<tm1Kuch>/Il23r<tm1Kuch> PMID:19414740
- Rel (Rel proto-oncogene, NFKB subunit): Rel<M2Btlr>/Rel<M2Btlr>
- Stat6 (signal transducer and activator of transcription 6): Stat6<tm1Gru>/Stat6<tm1Gru> PMID:23727894
- Tox (thymocyte selection-associated high mobility group box): Tox<tm1.1Kay>/Tox<tm1.1Kay> PMID:18195075
- Prkdc (protein kinase, DNA activated, catalytic polypeptide): Prkdc<m14Btlr>/Prkdc<m14Btlr>; Prkdc<m18Btlr>/Prkdc<m18Btlr>; Prkdc<m19Btlr>/Prkdc<m19Btlr>
- Smad3 (SMAD family member 3): Smad3<tm1Cxd>/Smad3<tm1Cxd> PMID:18474630
- Lck (lck proto-oncogene, Src family tyrosine kinase): Lck<m1Btlr>/Lck<m1Btlr>
- Cd8a (CD8 subunit alpha): Cd8a<tm1.1Kio>/Cd8a<tm1.1Kio> PMID:12049716; Cd8a<m1Btlr>/Cd8a<m1Btlr>
- Zfp335 (zinc finger protein 335): Zfp335<blt>/Zfp335<blt> PMID:25343476
- Cd1d1 (CD1d1 antigen): Cd1d1<tm1.2Aben>/Cd1d1<tm1.2Aben> PMID:21921158
- Aktip (AKT interacting protein): Fts/Fts<+> PMID:8598454
- Themis (thymocyte selection associated): Themis<m5Btlr>/Themis<m5Btlr>
- Tpp2 (tripeptidyl peptidase II): Tpp2<tm1.1Gnie>/Tpp2<tm1.1Gnie> PMID:25414442
- Nckap1l (NCK associated protein 1 like): Nckap1l<m1Iri>/Nckap1l<m1Iri> PMID:19015308
- Stk4 (serine/threonine kinase 4): Stk4<m5Btlr>/Stk4<m5Btlr>
- Stat1 (signal transducer and activator of transcription 1): Stat1<m5Btlr>/Stat1<m5Btlr>
- Ptprc (protein tyrosine phosphatase receptor type C): Ptprc<m1Smv>/Ptprc<m1Smv> PMID:24068938

Further genes annotated to more specific terms (31):
Bhlhe41, C3ar1, Card11, Cd247, Cd274, Col10a1, Gadd45b, Gadd45g, Gpr174, Icosl, Ifngr2, Il13, Il17ra, Il2, Il4, Irf4, Map4k3, Mapk8, Mapk9, Pcsk1, Pgap3, Prkcq, Ptger1, Rsad2, Sema4a,
Sit1, Slc1a5, Tox2, Tslp, Unc93b1, Zfp35

Identifier: MP:0008076
Synonyms: abnormal CD4+ T cell differentiation
Parent terms: is a abnormal T cell differentiation; is a abnormal CD4-positive, alpha beta T cell morphology
Child terms with annotated genes: abnormal T-helper 1 cell differentiation (21); abnormal T-helper 2 cell differentiation (17); abnormal T follicular helper cell differentiation (1)
